# pronephros development

Organism: Homo sapiens
Source: Harmonizome dataset GO Biological Process Annotations 2015
Set type: biological process

The process whose specific outcome is the progression of the pronephros over time, from its formation to the mature structure. In mammals, the pronephros is the first of the three embryonic kidneys to be established and exists only transiently. In lower vertebrates such as fish and amphibia, the pronephros is the fully functional embryonic kidney and is indispensable for larval life. (Gene Ontology, GO_0048793)

Genes (7):
LHX1 PAX2 OSR1 PAX8 HNF1B CEP290 OSR2

Link: http://amigo.geneontology.org/amigo/term/GO:0048793
